# Short Rib-Polydactyly Syndrome

Organism: Homo sapiens
Source: Enrichr library DisGeNET
Set type: genes associated with a disease
Resource: https://www.disgenet.org

Genes (17):
- CEP120 (centrosomal protein 120)
- DYNC2H1 (dynein cytoplasmic 2 heavy chain 1)
- DYNC2I1 (dynein 2 intermediate chain 1)
- DYNC2I2 (dynein 2 intermediate chain 2)
- DYNC2LI1 (dynein cytoplasmic 2 light intermediate chain 1)
- DYNLT2B (dynein light chain Tctex-type 2B)
- IFT140 (intraflagellar transport 140)
- IFT172 (intraflagellar transport 172)
- IFT52 (intraflagellar transport 52)
- IFT80 (intraflagellar transport 80)
- KIAA0586 (KIAA0586)
- NEK1 (NIMA related kinase 1)
- PPP1R2C (PPP1R2 family member C)
- TCTN3 (tectonic family member 3)
- TTC21B (tetratricopeptide repeat domain 21B)
- UCN2 (urocortin 2)
- WDR35 (WD repeat domain 35)
